Organism: Arabidopsis thaliana
Source: Gene Ontology annotations
Aspect: biological process
Evidence codes: IEP expression pattern; IMP mutant phenotype

Genes annotated directly (4):
- RIPK (Protein kinase superfamily protein): involved in, IEP PMID:39488762
- CERK1 (chitin elicitor receptor kinase 1): acts upstream of or within, IEP PMID:18042724; IMP PMID:18042724
- RLP23 (receptor like protein 23): involved in, IMP PMID:27251392
- RLP30 (receptor like protein 30): involved in, IMP PMID:24104566

GO term: detection of molecule of fungal origin
The series of events in which a stimulus from a molecule of fungal origin is received and converted into a molecular signal.
Identifier: GO:0032491
Synonyms: detection of fungal associated molecule; detection of fungus associated molecule
Parent terms: is a response to molecule of fungal origin; is a detection of chemical stimulus; is a detection of external biotic stimulus
